Organism: Homo sapiens
Source: miEAA, miRBase Seed family mature

microRNAs (1):
- hsa-miR-6834-3p

microRNA set: AUGUCCC
